Organism: Homo sapiens
Source: DSigDB
Evidence: ChEMBL activity

Targets (1):
- CYP2D6 (cytochrome P450 family 2 subfamily D member 6 (gene/pseudogene)): AC50 39810.7 nM; Potency 39810.7 nM

Compound: 4-(2-Aminoethyl)benzenesulfonyl fluoride
